microRNA set: GO0017075 syntaxin 1 binding
Species: Rattus norvegicus
Database: miEAA, miRWalk GO mature

microRNAs (2):
- rno-miR-146a-5p
- rno-miR-128-3p
